RFTN2 (Homo sapiens): relations recorded in MSigDB transcription factor motif sets

RFTN2 has its expression controlled by ATF6; ELF2; FOXA2; FOXD3; FOXI1; FOXJ1; FOXO4; FOXQ1; HMGA1; IL10; LEF1; MAFG; MEIS1; NFE2L1; POU2F1; SOX5; SREBF1; TGIF1; TP53; VSX1; XBP1.